GO term: nucleosome binding
Species: Rattus norvegicus
Database: Gene Ontology annotations
Description: Binding to a nucleosome, a complex comprised of DNA wound around a multisubunit core and associated proteins, which forms the primary packing unit of DNA into higher order structures.
Identifier: GO:0031491
Parent terms: is a chromatin binding; is a protein-containing complex binding
Child terms with annotated genes: nucleosomal DNA binding (32)
Aspect: molecular function
Evidence codes: IBA biological aspect of ancestor; IDA direct assay; IEA electronic annotation; ISO sequence orthology; ISS sequence or structural similarity

Genes annotated directly (17):
- Arid1a (AT-rich interaction domain 1A): contributes to, ISO
- Cabin1 (calcineurin binding protein 1): contributes to, IBA
- Dnttip1 (deoxynucleotidyltransferase, terminal, interacting protein 1): enables, ISS; ISO
- Eed (embryonic ectoderm development): contributes to, IBA
- Glyr1 (glyoxylate reductase 1 homolog): enables, IBA; ISO
- Hp1bp3 (heterochromatin protein 1, binding protein 3): enables, ISS; IBA; ISO
- LOC102557137 (E3 ubiquitin-protein ligase RNF168-like): enables, IBA
- Nap1l4 (nucleosome assembly protein 1-like 4): enables, ISS; IEA; ISO
- Parp1 (poly (ADP-ribose) polymerase 1): enables, ISS; IEA; ISO
- Pwwp3a (PWWP domain containing 3A, DNA repair factor): enables, ISS; IBA; IEA; ISO
- Rnf168 (ring finger protein 168): enables, IBA; ISO
- Rnf169 (ring finger protein 169): enables, IBA; ISO
- Rnf4 (ring finger protein 4): enables, IDA PMID:11319220
- Smarca1 (SNF2 related chromatin remodeling ATPase 1): enables, IEA
- Smarca5 (SNF2 related chromatin remodeling ATPase 5): enables, IEA
- Ssrp1 (structure specific recognition protein 1): enables, IBA
- Znhit1 (zinc finger, HIT-type containing 1): enables, IBA

Genes annotated directly: enables, IEA; ISO (10):
- Cgas (cyclic GMP-AMP synthase)
- Chd1l (chromodomain helicase DNA binding protein 1-like)
- Ezh1 (enhancer of zeste 1 polycomb repressive complex 2 subunit)
- Ezh2 (enhancer of zeste 2 polycomb repressive complex 2 subunit)
- Mllt10 (MLLT10, histone lysine methyltransferase DOT1L cofactor)
- Mllt6 (MLLT6, PHD finger containing)
- Mpo (myeloperoxidase)
- Noc2l (NOC2-like nucleolar associated transcriptional repressor)
- Rcc1 (regulator of chromosome condensation 1)
- Sap30l (SAP30-like)

Genes annotated directly: enables, ISO (6):
- Cfh (complement factor H)
- H1f0 (H1.0 linker histone)
- L3mbtl1 (L3MBTL histone methyl-lysine binding protein 1)
- Parp2 (poly (ADP-ribose) polymerase 2)
- Rad51 (RAD51 recombinase)
- Sirt6 (sirtuin 6)

Further genes annotated to more specific terms (30):
AABR07053402.1, H1f1, H1f10, H1f2, H1f4, H1f5, H1f6, H1f7, H1f8, H2az1, H3f3a, H3f3b, H3f3l1, H4f3, Hils1, Hmga2, Hmgn1, Hmgn1l1, Hmgn2, Hmgn2l2, Hmgn2l3, Hmgn3, Hmgn5, Hmgn5b, LOC102549131,
LOC120093100, LOC120093784, LOC134482080, Macroh2a1, Vrk1
